microRNA set: pollen tube (GO:0090406)
Species: Arabidopsis thaliana
Database: miEAA, GO Annotations indirect mature

microRNAs (1):
- ath-miR159a
